# negative regulation of type 2 immune response

Organism: Homo sapiens
Source: Gene Ontology annotations
Aspect: biological process
Evidence codes: IBA biological aspect of ancestor; IDA direct assay; IEA electronic annotation; ISS sequence or structural similarity

Any process that stops, prevents, or reduces the frequency, rate, or extent of a type 2 immune response.

Genes annotated directly (4):
- ARG2 (arginase 2): involved in, IEA
- CCR2 (C-C motif chemokine receptor 2): involved in, ISS; IEA
- IFNL1 (interferon lambda 1): involved in, IDA PMID:19346497
- IL27RA (interleukin 27 receptor subunit alpha): involved in, IBA

Further genes annotated to more specific terms (7):
SOCS5 ASCL2 ANXA1 IFNB1 IFNA2 ARG1 TBX21

Identifier: GO:0002829
Synonyms: down regulation of type 2 immune response; down-regulation of type 2 immune response; downregulation of type 2 immune response
Parent terms: is a regulation of type 2 immune response; is a negative regulation of immune response
Regulates: negatively regulates type 2 immune response
Child terms with annotated genes: negative regulation of T-helper 2 cell differentiation (3); negative regulation of T-helper 2 cell cytokine production (4)
